Gene set: GOBP_REGULATION_OF_MRNA_EXPORT_FROM_NUCLEUS
Species: Homo sapiens
Database: MSigDB 2026.2.Hs, GO biological process
Description: regulation of mRNA export from nucleus
Exact source: GO:0010793

Members (8):
- AKAP8L (A-kinase anchoring protein 8 like)
- ALKBH5 (alkB homolog 5, RNA demethylase)
- HHEX (hematopoietically expressed homeobox)
- IWS1 (interacts with SUPT6H, CTD assembly factor 1)
- NEAT1 (nuclear paraspeckle assembly transcript 1)
- NSUN2 (NOP2/Sun RNA methyltransferase 2)
- SETD2 (SET domain containing 2, histone lysine methyltransferase)
- WNK1 (WNK lysine deficient protein kinase 1)
